# body wall musculature (part 4 of 4)

Organism: Caenorhabditis elegans
Source: Alliance of Genome Resources curated wild-type expression

Longitudinal bands of muscle cells surrounding animal body, with one band running in each quadrant of the body, regulated contraction and relaxation of these muscles cause locomotion.

Genes expressed here, continued:
- smo-1 (Small ubiquitin-related modifier): (Nematoda Life Stage, in situ reporter) PMID:15338614
- smp-1: (Nematoda Life Stage, in situ reporter) PMID:11959817
- smp-2: (Nematoda Life Stage, in situ reporter) PMID:11959817
- sms-1: (Nematoda Life Stage, in situ reporter) PMID:27711049
- sna-3: (Nematoda Life Stage, in situ reporter) PMID:15338614
- snb-1: (Nematoda Life Stage, in situ reporter) PMID:15338614
- snf-11: (Nematoda Life Stage, in situ reporter) PMID:27740909; (Nematoda Life Stage, in situ reporter) PMID:16641366; 2 more
- snf-6: (Nematoda Life Stage, in situ reporter) PMID:15318222
- snr-1: (Nematoda Life Stage, in situ reporter) PMID:15338614
- snr-5: (Nematoda Life Stage, in situ reporter) PMID:15338614
- snt-3: (Nematoda Life Stage, in situ reporter) PMID:33570571
- snx-1: (Nematoda Life Stage, in situ reporter) PMID:20133524
- soc-2: (Nematoda Life Stage, in situ reporter) PMID:15338614
- somi-1: (Nematoda Life Stage, immunohistochemistry) PMID:21979920; (Nematoda Life Stage, in situ reporter) PMID:21979920
- sorb-1: (Nematoda Life Stage, in situ reporter) PMID:28978740
- spc-1: (Nematoda Life Stage, immunohistochemistry) PMID:11994313
- spg-20: (Nematoda Life Stage, in situ reporter) PMID:29301909
- sphk-1: (Nematoda Life Stage, in situ reporter) PMID:23223309; (Nematoda Life Stage, in situ reporter) PMID:22588719
- spk-1 (Serine/threonine-protein kinase spk-1): (Nematoda Life Stage, in situ reporter) PMID:15338614
- spon-1: (L1 larva Ce, in situ reporter) PMID:27225683; (Nematoda Life Stage, in situ reporter) PMID:15338614; 2 more
- spot-1: (Nematoda Life Stage, in situ reporter) PMID:15338614
- spp-10: (Nematoda Life Stage, in situ reporter) PMID:15338614
- sqr-1: (Nematoda Life Stage, in situ reporter) PMID:7581455
- sra-13: (Nematoda Life Stage, in situ reporter) PMID:12736202
- sra-2: (Nematoda Life Stage, in situ reporter) PMID:29293491
- srbc-58: (Nematoda Life Stage, in situ reporter) PMID:15338614; (Nematoda Life Stage, in situ reporter) PMID:29293491
- src-1: (Nematoda Life Stage, in situ reporter) PMID:12527374
- srd-15: (Nematoda Life Stage, in situ reporter) PMID:29293491
- sre-22: (Nematoda Life Stage, in situ reporter) PMID:29293491
- sre-29: (Nematoda Life Stage, in situ reporter) PMID:15338614
- srg-7: (Nematoda Life Stage, in situ reporter) PMID:15338614
- srh-2 (G protein-coupled receptor;Serpentine Receptor, class H): (Nematoda Life Stage, immunohistochemistry) PMID:7781887; (Nematoda Life Stage, immunohistochemistry) PMID:8993341
- sri-19: (Nematoda Life Stage, in situ reporter) PMID:17848203
- srp-1: (Nematoda Life Stage, in situ reporter) PMID:21611156; (Nematoda Life Stage, in situ reporter) PMID:15338614; 2 more
- srp-2: (Nematoda Life Stage, in situ reporter) PMID:23335331
- srp-3: (Nematoda Life Stage, in situ reporter) PMID:16584183
- srpa-68: (Nematoda Life Stage, in situ reporter) PMID:15338614
- srt-20: (Nematoda Life Stage, in situ reporter) PMID:29293491; (Nematoda Life Stage, in situ reporter) PMID:15338614
- srxa-2: (Nematoda Life Stage, in situ reporter) PMID:15338614
- ssb-1: (Nematoda Life Stage, in situ reporter) PMID:15338614
- sta-1 (Signal transducer and activator of transcription 1): (Nematoda Life Stage, in situ reporter) PMID:15338614; (Nematoda Life Stage, immunohistochemistry) PMID:16401427; 1 more
- stau-1: (Nematoda Life Stage, in situ reporter) PMID:15338614
- stdh-1: (Nematoda Life Stage, in situ reporter) PMID:15338614
- sti-1: (Nematoda Life Stage, in situ reporter) PMID:19467242; (Nematoda Life Stage, in situ reporter) PMID:19559711; 1 more
- stl-1: (Nematoda Life Stage, in situ reporter) PMID:24385935
- stn-1: (Nematoda Life Stage, in situ reporter) PMID:15338614; (Nematoda Life Stage, in situ reporter) PMID:14499607
- stn-2: (Nematoda Life Stage, in situ reporter) PMID:18791240
- str-111: (Nematoda Life Stage, in situ reporter) PMID:15338614
- sucg-1: (Nematoda Life Stage, in situ reporter) PMID:15338614
- sul-3: (Nematoda Life Stage, in situ reporter) PMID:15338614
- sulp-1: (Nematoda Life Stage, in situ reporter) PMID:15814591
- sulp-7: (Nematoda Life Stage, in situ reporter) PMID:15814591
- sup-1: (Nematoda Life Stage, in situ reporter) PMID:23051648
- sup-10: (Nematoda Life Stage, in situ reporter) PMID:14534247; (Nematoda Life Stage, in situ reporter) PMID:24586202
- sup-12: (Nematoda Life Stage, in situ reporter) PMID:15338614; (Nematoda Life Stage, in situ reporter) PMID:15545320
- sup-18: (Nematoda Life Stage, in situ reporter) PMID:24586202
- sup-21: (L4 larva Ce, in situ reporter) PMID:27560950; (adult Ce, in situ reporter) PMID:27560950
- sup-24: (adult Ce, in situ reporter) PMID:27560950; (L4 larva Ce, in situ reporter) PMID:27560950
- sup-28: (L4 larva Ce, in situ reporter) PMID:27560950
- sup-29 (tRNA-Trp): (L4 larva Ce, in situ reporter) PMID:27560950
- sup-33: (L4 larva Ce, in situ reporter) PMID:27560950
- sup-34: (L4 larva Ce, in situ reporter) PMID:27560950
- sup-5: (L4 larva Ce, in situ reporter) PMID:27560950; (adult Ce, in situ reporter) PMID:27560950
- sup-7: (adult Ce, in situ reporter) PMID:27560950; (L4 larva Ce, in situ reporter) PMID:27560950
- sup-9: (Nematoda Life Stage, in situ reporter) PMID:14534247
- sur-5: (Nematoda Life Stage, in situ reporter) PMID:9671465
- swm-1 (Serine protease inhibitor swm-1): (Nematoda Life Stage, expression assay) PMID:30470702; (L3 larva Ce, in situ reporter) PMID:30470702; 2 more
- swsn-4: (Nematoda Life Stage, in situ reporter) PMID:15338614
- swt-3 (Sugar transporter SWEET1): (adult Ce, in situ reporter) PMID:20226563; (Nematoda Life Stage, in situ reporter) PMID:15338614; 1 more
- syf-3: (Nematoda Life Stage, in situ reporter) PMID:15338614
- syg-2: (Nematoda Life Stage, in situ reporter) PMID:15035988; (Nematoda Life Stage, in situ reporter) PMID:19341471
- sym-4: (Nematoda Life Stage, in situ reporter) PMID:15338614
- syx-5: (Nematoda Life Stage, in situ reporter) PMID:15338614
- T01G1.2: (Nematoda Life Stage, in situ reporter) PMID:15338614
- T01H3.3: (Nematoda Life Stage, in situ reporter) PMID:11997343
- T03G6.3: (adult Ce, in situ reporter) PMID:20226563; (larva Ce, in situ reporter) PMID:20226563; 4 more
- T04A6.1: (Nematoda Life Stage, in situ reporter) PMID:17848203; (Nematoda Life Stage, in situ reporter) PMID:15338614
- T04B8.5: (Nematoda Life Stage, in situ reporter) PMID:15338614
- T09B4.8: (Nematoda Life Stage, in situ reporter) PMID:15338614
- T10B11.6: (Nematoda Life Stage, in situ reporter) PMID:15338614; (Nematoda Life Stage, in situ reporter) PMID:21611156
- T12D8.9: (Nematoda Life Stage, in situ reporter) PMID:17848203
- T22C1.6: (Nematoda Life Stage, in situ reporter) PMID:15338614; (Nematoda Life Stage, in situ reporter) PMID:21611156
- T23B12.6: (Nematoda Life Stage, in situ reporter) PMID:15338614
- T24H10.1: (Nematoda Life Stage, in situ reporter) PMID:15338614
- T26C12.1: (Nematoda Life Stage, in situ reporter) PMID:15338614
- T26E3.4: (Nematoda Life Stage, in situ reporter) PMID:15338614
- T28C6.7: (Nematoda Life Stage, in situ reporter) PMID:15338614
- T28D6.4: (Nematoda Life Stage, in situ reporter) PMID:15338614
- tag-18: (Nematoda Life Stage, in situ reporter) PMID:15338614
- tag-196: (Nematoda Life Stage, in situ reporter) PMID:15338614
- tag-243 (Costars domain-containing protein): (Nematoda Life Stage, in situ reporter) PMID:15338614
- tag-278: (Nematoda Life Stage, in situ reporter) PMID:17848203
- tag-30: (Nematoda Life Stage, immunohistochemistry) PMID:9442110
- tag-348: (Nematoda Life Stage, in situ reporter) PMID:17848203
- tap-1: (Nematoda Life Stage, in situ reporter) PMID:15338614
- tars-1: (Nematoda Life Stage, in situ reporter) PMID:15338614
- tatn-1: (Nematoda Life Stage, in situ reporter) PMID:15338614
- tax-6: (Nematoda Life Stage, immunohistochemistry) PMID:12221132; (Nematoda Life Stage, in situ reporter) PMID:12221132; 1 more
- tba-1: (Nematoda Life Stage, expression assay) PMID:27654945
- tba-2: (Nematoda Life Stage, expression assay) PMID:27654945
- tbb-1: (Nematoda Life Stage, expression assay) PMID:27654945
- tbb-2: (Nematoda Life Stage, in situ reporter) PMID:15338614
- tbc-11: (Nematoda Life Stage, in situ reporter) PMID:15338614
- tbc-7: (Nematoda Life Stage, in situ reporter) PMID:31799933
- tbx-2: (Nematoda Life Stage, in situ reporter) PMID:16701625; (Nematoda Life Stage, in situ reporter) PMID:17005176
- tceb-3 (Transcription elongation factor B polypeptide 3): (Nematoda Life Stage, in situ reporter) PMID:15338614
- tdo-2: (Nematoda Life Stage, in situ reporter) PMID:15338614
- tdp-1: (Nematoda Life Stage, in situ reporter) PMID:22232551
- ten-1 (EGF-like domain-containing protein;Teneurin-1;Tox-GHH domain-containing protein): (Nematoda Life Stage, in situ reporter) PMID:15936327
- tiar-1: (Nematoda Life Stage, in situ reporter) PMID:15338614
- tli-1: (Nematoda Life Stage, in situ reporter) PMID:15338614
- tlp-1: (Nematoda Life Stage, in situ reporter) PMID:17244357
- tmc-1: (Nematoda Life Stage, expression assay) PMID:29395910; (Nematoda Life Stage, in situ reporter) PMID:29395910; 1 more
- tmc-2: (Nematoda Life Stage, in situ reporter) PMID:32550350
- tmed-10: (Nematoda Life Stage, in situ reporter) PMID:15338614
- tmem-120: (Nematoda Life Stage, in situ reporter) PMID:15338614
- tmie-1: (fully-elongated embryo Ce, in situ reporter) PMID:20226563; (Nematoda Life Stage, in situ reporter) PMID:21611156; 3 more
- tni-1 (Troponin I 1): (Nematoda Life Stage, in situ reporter) PMID:15743415; (Nematoda Life Stage, in situ reporter) PMID:23229311
- tni-3: (Nematoda Life Stage, RNA in situ) PMID:14747334; (Nematoda Life Stage, in situ reporter) PMID:15743415; 2 more
- tns-1: (Nematoda Life Stage, in situ reporter) PMID:15338614; (Nematoda Life Stage, in situ reporter) PMID:21611156
- tnt-2: (Nematoda Life Stage, in situ reporter) PMID:15338614
- toe-4: (Nematoda Life Stage, in situ reporter) PMID:15338614
- tomm-40: (Nematoda Life Stage, in situ reporter) PMID:15338614
- tpa-1: (Nematoda Life Stage, in situ reporter) PMID:15338614
- tpk-1: (Nematoda Life Stage, in situ reporter) PMID:15514058
- tps-1: (Nematoda Life Stage, in situ reporter) PMID:15338614; (Nematoda Life Stage, in situ reporter) PMID:33673074
- tps-2: (Nematoda Life Stage, in situ reporter) PMID:33673074; (Nematoda Life Stage, in situ reporter) PMID:15338614
- tram-1 (Translocating chain-associated membrane protein): (Nematoda Life Stage, in situ reporter) PMID:12006669
- tre-3: (Nematoda Life Stage, in situ reporter) PMID:15338614
- trmt-10C.2: (Nematoda Life Stage, in situ reporter) PMID:15338614
- trpa-1: (Nematoda Life Stage, in situ reporter) PMID:17450139
- trx-2 (Thioredoxin;putative thioredoxin-2): (Nematoda Life Stage, in situ reporter) PMID:22220943
- tsct-1 (Protein tsct-1): (Nematoda Life Stage, in situ reporter) PMID:17244357
- tsg-101: (Nematoda Life Stage, in situ reporter) PMID:15338614
- tsn-1: (Nematoda Life Stage, in situ reporter) PMID:15338614
- tsp-15: (adult Ce, in situ reporter) PMID:15454573; (larva Ce, in situ reporter) PMID:15454573
- tsp-17: (L1 larva Ce, in situ reporter) PMID:25474638
- tsp-8: (Nematoda Life Stage, in situ reporter) PMID:15338614
- ttc-37: (Nematoda Life Stage, in situ reporter) PMID:15338614
- ttc-4: (Nematoda Life Stage, in situ reporter) PMID:15338614
- ttc-7: (Nematoda Life Stage, in situ reporter) PMID:15338614
- ttn-1: (Nematoda Life Stage, in situ reporter) PMID:15338614
- ttyh-1: (Nematoda Life Stage, in situ reporter) PMID:15338614
- twf-2: (Nematoda Life Stage, in situ reporter) PMID:15338614; (larva Ce, in situ reporter) PMID:20226563; 1 more
- twk-18: (Nematoda Life Stage, in situ reporter) PMID:11027209; (Nematoda Life Stage, in situ reporter) PMID:11301195
- twk-28: (Nematoda Life Stage, in situ reporter) PMID:11301195
- twk-6: (Nematoda Life Stage, in situ reporter) PMID:15338614
- twk-8: (Nematoda Life Stage, in situ reporter) PMID:11301195
- tyms-1: (dauer larva Ce, immunohistochemistry) PMID:22348950
- uaf-2: (Nematoda Life Stage, in situ reporter) PMID:15338614
- ubc-20: (Nematoda Life Stage, in situ reporter) PMID:15338614
- ubc-25: (Nematoda Life Stage, in situ reporter) PMID:12763049
- ubc-3: (Nematoda Life Stage, in situ reporter) PMID:15338614
- ubc-9: (Nematoda Life Stage, in situ reporter) PMID:24933177
- ubq-1: (Nematoda Life Stage, in situ reporter) PMID:1315299
- ubq-2: (Nematoda Life Stage, in situ reporter) PMID:7556908
- ubr-1 (E3 ubiquitin-protein ligase ubr-1): (Nematoda Life Stage, in situ reporter) PMID:29649217
- ubxn-2: (Nematoda Life Stage, in situ reporter) PMID:15338614
- ucp-4: (larva Ce, in situ reporter) PMID:27646689; (adult Ce, in situ reporter) PMID:27646689; 5 more
- ucr-2.2: (Nematoda Life Stage, in situ reporter) PMID:15338614
- ufd-2: (Nematoda Life Stage, in situ reporter) PMID:15294159
- uig-1: (Nematoda Life Stage, in situ reporter) PMID:15338614; (Nematoda Life Stage, in situ reporter) PMID:16055082
- ulp-4: (adult Ce, in situ reporter) PMID:25187565; (L4 larva Ce, in situ reporter) PMID:25187565; 4 more
- unc-1: (Nematoda Life Stage, in situ reporter) PMID:17658257
- unc-103: (Nematoda Life Stage, in situ reporter) PMID:15280551
- unc-112 (Protein unc-112): (Nematoda Life Stage, in situ reporter) PMID:10893272
- unc-119: (Nematoda Life Stage, in situ reporter) PMID:15892079
- unc-120: (gastrulating embryo Ce, in situ reporter) PMID:17142668; (Nematoda Life Stage, expression assay) PMID:29314608; 6 more
- unc-122: (Nematoda Life Stage, in situ reporter) PMID:14999070
- unc-129: (Nematoda Life Stage, in situ reporter) PMID:29155044; (Nematoda Life Stage, in situ reporter) PMID:9685266; 1 more
- unc-15: (Nematoda Life Stage, immunohistochemistry) PMID:3320053
- unc-16: (Nematoda Life Stage, in situ reporter) PMID:11738026
- unc-2 (Voltage-dependent calcium channel type A subunit alpha-1): (Nematoda Life Stage, in situ reporter) PMID:25053410
- unc-22: (Nematoda Life Stage, in situ reporter) PMID:28428253
- unc-23: (adult Ce, in situ reporter) PMID:26435886; (Nematoda Life Stage, in situ reporter) PMID:25053410
- unc-27: (Nematoda Life Stage, in situ reporter) PMID:16624900; (Nematoda Life Stage, in situ reporter) PMID:15743415; 3 more
- unc-29 (Acetylcholine receptor subunit beta-type unc-29): (Nematoda Life Stage, in situ reporter) PMID:9221782; (Nematoda Life Stage, in situ reporter) PMID:21423722
- unc-36: (Nematoda Life Stage, in situ reporter) PMID:16838374; (Nematoda Life Stage, in situ reporter) PMID:25214488; 1 more
- unc-37: (Nematoda Life Stage, in situ reporter) PMID:15338614
- unc-38: (Nematoda Life Stage, in situ reporter) PMID:21423722; (Nematoda Life Stage, in situ reporter) PMID:17287516
- unc-39: (Nematoda Life Stage, in situ reporter) PMID:15282156
- unc-44: (Nematoda Life Stage, in situ reporter) PMID:15338614
- unc-45 (UNC-45/Cro1/She4 central domain-containing protein): (Nematoda Life Stage, immunohistochemistry) PMID:10648570; (Nematoda Life Stage, in situ reporter) PMID:10098931; 1 more
- unc-49: (Nematoda Life Stage, in situ reporter) PMID:10377345
- unc-51: (Nematoda Life Stage, in situ reporter) PMID:7958904
- unc-52: (Nematoda Life Stage, immunohistochemistry) PMID:10512861
- unc-53: (Nematoda Life Stage, in situ reporter) PMID:12091307
- unc-54: (Nematoda Life Stage, immunohistochemistry) PMID:2300580; (Nematoda Life Stage, immunohistochemistry) PMID:6352051; 6 more
- unc-57 (Endophilin-A homolog): (Nematoda Life Stage, in situ reporter) PMID:15338614
- unc-6: (Nematoda Life Stage, in situ reporter) PMID:15338614
- unc-60: (Nematoda Life Stage, immunohistochemistry) PMID:10225951; (Nematoda Life Stage, immunohistochemistry) PMID:12679387
- unc-62: (Nematoda Life Stage, in situ reporter) PMID:23586691; (Nematoda Life Stage, in situ reporter) PMID:19643105; 1 more
- unc-63: (Nematoda Life Stage, in situ reporter) PMID:21423722; (Nematoda Life Stage, in situ reporter) PMID:15280391; 2 more
- unc-68: (Nematoda Life Stage, immunohistochemistry) PMID:12421563; (Nematoda Life Stage, in situ reporter) PMID:9730981; 1 more
- unc-7: (Nematoda Life Stage, immunohistochemistry) PMID:19432959
- unc-70: (Nematoda Life Stage, in situ reporter) PMID:15338614
- unc-73: (Nematoda Life Stage, in situ reporter) PMID:15338614; (Nematoda Life Stage, in situ reporter) PMID:16140983
- unc-78: (Nematoda Life Stage, immunohistochemistry) PMID:12953066; (Nematoda Life Stage, in situ reporter) PMID:15338614; 2 more
- unc-82: (Nematoda Life Stage, in situ reporter) PMID:19901071
- unc-83: (Nematoda Life Stage, in situ reporter) PMID:15338614
- unc-87: (Nematoda Life Stage, immunohistochemistry) PMID:37792405; (Nematoda Life Stage, immunohistochemistry) PMID:7929573; 1 more
- unc-89: (Nematoda Life Stage, in situ reporter) PMID:15313609; (Nematoda Life Stage, in situ reporter) PMID:15338614
- unc-9: (Nematoda Life Stage, in situ reporter) PMID:16434400; (Nematoda Life Stage, in situ reporter) PMID:24130800; 1 more
- unc-93: (Nematoda Life Stage, in situ reporter) PMID:14534247
- unc-94: (Nematoda Life Stage, in situ reporter) PMID:17976644; (Nematoda Life Stage, in situ reporter) PMID:15338614
- unc-95: (Nematoda Life Stage, in situ reporter) PMID:15210732
- unc-96: (Nematoda Life Stage, immunohistochemistry) PMID:16790495; (Nematoda Life Stage, in situ reporter) PMID:16790495
- unc-97: (Nematoda Life Stage, in situ reporter) PMID:15338614; (Nematoda Life Stage, in situ reporter) PMID:9885243
- unc-98 (Zinc finger protein unc-98): (L2 larva Ce, in situ reporter) PMID:22901814; (Nematoda Life Stage, in situ reporter) PMID:12808046; 1 more
- upb-1: (adult Ce, in situ reporter) PMID:20840592; (larva Ce, in situ reporter) PMID:20840592; 1 more
- usp-46: (Nematoda Life Stage, in situ reporter) PMID:21273419
- vab-10: (Nematoda Life Stage, in situ reporter) PMID:21831923; (Nematoda Life Stage, immunohistochemistry) PMID:12756232; 1 more
- vab-8: (Nematoda Life Stage, immunohistochemistry) PMID:9581759
- vav-1: (Nematoda Life Stage, in situ reporter) PMID:16213217
- vdac-1: (Nematoda Life Stage, in situ reporter) PMID:15338614
- vha-13: (Nematoda Life Stage, in situ reporter) PMID:15338614
- vha-15: (Nematoda Life Stage, in situ reporter) PMID:15338614
- vig-1: (Nematoda Life Stage, in situ reporter) PMID:15338614; (Nematoda Life Stage, in situ reporter) PMID:18806471
- viln-1: (Nematoda Life Stage, in situ reporter) PMID:15338614
- vpr-1: (Nematoda Life Stage, in situ reporter) PMID:22264801
- vps-13A: (Nematoda Life Stage, in situ reporter) PMID:15338614
- vps-18 (Vacuolar protein sorting-associated protein 18 homolog): (Nematoda Life Stage, in situ reporter) PMID:18923146
- vps-2: (Nematoda Life Stage, in situ reporter) PMID:15338614; (Nematoda Life Stage, in situ reporter) PMID:21611156
- vps-22: (Nematoda Life Stage, in situ reporter) PMID:26906413
- vps-25 (Vacuolar protein-sorting-associated protein 25): (Nematoda Life Stage, in situ reporter) PMID:26906413
- vps-32.1 (Charged multivesicular body protein 4b): (Nematoda Life Stage, in situ reporter) PMID:15338614
- vps-33.1: (Nematoda Life Stage, in situ reporter) PMID:27558849
- vps-35: (Nematoda Life Stage, in situ reporter) PMID:16571624
- vps-36: (Nematoda Life Stage, in situ reporter) PMID:26906413; (Nematoda Life Stage, in situ reporter) PMID:15338614
- vps-37 (VPS37 C-terminal domain-containing protein): (Nematoda Life Stage, in situ reporter) PMID:15338614
- vps-45: (Nematoda Life Stage, in situ reporter) PMID:15338614
- vps-51: (Nematoda Life Stage, in situ reporter) PMID:21613545
- vps-52 (Vacuolar protein sorting-associated protein 52 homolog): (Nematoda Life Stage, in situ reporter) PMID:21613545; (Nematoda Life Stage, in situ reporter) PMID:15338614
- vps-53: (Nematoda Life Stage, in situ reporter) PMID:21613545
- vps-54: (Nematoda Life Stage, in situ reporter) PMID:21613545
- W01A11.1: (Nematoda Life Stage, in situ reporter) PMID:15338614
- W04B5.5 (non-specific serine/threonine protein kinase): (Nematoda Life Stage, in situ reporter) PMID:15338614
- W05F2.4: (Nematoda Life Stage, in situ reporter) PMID:11997343
- W06H8.6: (Nematoda Life Stage, in situ reporter) PMID:17284674
- W08F4.3: (Nematoda Life Stage, in situ reporter) PMID:15338614
- W09C5.1: (Nematoda Life Stage, in situ reporter) PMID:15338614; (Nematoda Life Stage, in situ reporter) PMID:21611156
- wdr-23: (Nematoda Life Stage, in situ reporter) PMID:15338614
- wdr-46: (Nematoda Life Stage, in situ reporter) PMID:22240150
- wdr-5.2: (Nematoda Life Stage, in situ reporter) PMID:15338614
- wnk-1: (Nematoda Life Stage, in situ reporter) PMID:17596296
- wts-1: (Nematoda Life Stage, in situ reporter) PMID:19605499; (Nematoda Life Stage, in situ reporter) PMID:15338614
- wwp-1: (Nematoda Life Stage, in situ reporter) PMID:15338614; (Nematoda Life Stage, in situ reporter) PMID:16049479
- xbx-6: (Nematoda Life Stage, in situ reporter) PMID:15338614; (Nematoda Life Stage, in situ reporter) PMID:15533247
- xnp-1: (Nematoda Life Stage, in situ reporter) PMID:15338614
- xpf-1: (Nematoda Life Stage, expression assay) PMID:33440146
- Y102A11A.2: (Nematoda Life Stage, in situ reporter) PMID:15338614
- Y37E11B.5: (Nematoda Life Stage, in situ reporter) PMID:15338614
- Y40B10A.9: (Nematoda Life Stage, in situ reporter) PMID:11997343
- Y40B1B.7: (Nematoda Life Stage, in situ reporter) PMID:21611156; (Nematoda Life Stage, in situ reporter) PMID:15338614
- Y41C4A.9: (Nematoda Life Stage, in situ reporter) PMID:15338614
- Y41D4A.4: (Nematoda Life Stage, in situ reporter) PMID:15338614
- Y44A6D.3: (Nematoda Life Stage, in situ reporter) PMID:15574824
- Y48C3A.1: (Nematoda Life Stage, in situ reporter) PMID:15338614
- Y53C12B.1: (Nematoda Life Stage, in situ reporter) PMID:15338614
- Y54F10AL.1: (Nematoda Life Stage, in situ reporter) PMID:15338614
- Y54G2A.18: (Nematoda Life Stage, in situ reporter) PMID:15338614
- Y55F3BR.6: (Nematoda Life Stage, in situ reporter) PMID:33238119
- Y59C2A.2: (Nematoda Life Stage, in situ reporter) PMID:15338614
- Y69A2AR.18: (Nematoda Life Stage, in situ reporter) PMID:15338614
- Y71F9AL.9: (Nematoda Life Stage, in situ reporter) PMID:15338614
- Y73E7A.3: (Nematoda Life Stage, in situ reporter) PMID:15338614
- Y75B8A.7: (Nematoda Life Stage, in situ reporter) PMID:15338614
- Y77E11A.12: (Nematoda Life Stage, in situ reporter) PMID:11997343
- Y82E9BR.3: (all stages Ce, in situ reporter) PMID:30287841
- Y97E10AR.2: (Nematoda Life Stage, in situ reporter) PMID:17848203
- yju-2: (Nematoda Life Stage, in situ reporter) PMID:15338614
- yop-1: (Nematoda Life Stage, in situ reporter) PMID:21611156; (Nematoda Life Stage, in situ reporter) PMID:15338614
- zag-1: (Nematoda Life Stage, in situ reporter) PMID:12835395
- ZC373.5: (Nematoda Life Stage, in situ reporter) PMID:15338614
- ZC506.1: (Nematoda Life Stage, in situ reporter) PMID:35192599; (Nematoda Life Stage, in situ reporter) PMID:15338614
- zfh-2: (Nematoda Life Stage, in situ reporter) PMID:17244357
- zfp-2: (Nematoda Life Stage, in situ reporter) PMID:17244357
- zig-1 (Zwei Ig domain protein zig-1): (Nematoda Life Stage, in situ reporter) PMID:11809975
- zig-12: (fully-elongated embryo Ce, in situ reporter) PMID:20226563; (larva Ce, in situ reporter) PMID:20226563; 2 more
- zig-3: (Nematoda Life Stage, in situ reporter) PMID:11809975
- zig-6 (Zwei Ig domain protein zig-6): (Nematoda Life Stage, in situ reporter) PMID:11809975
- zig-7: (Nematoda Life Stage, in situ reporter) PMID:11809975; (Nematoda Life Stage, in situ reporter) PMID:15338614; 1 more
- ZK512.2: (Nematoda Life Stage, in situ reporter) PMID:15338614
- ZK792.7: (Nematoda Life Stage, in situ reporter) PMID:17848203
- ZK829.7: (Nematoda Life Stage, in situ reporter) PMID:15338614
- zmp-2 (Matrix metalloproteinase-B): (larva Ce, in situ reporter) PMID:20600277
- zmp-4: (Nematoda Life Stage, in situ reporter) PMID:30686527
- ztf-17: (Nematoda Life Stage, in situ reporter) PMID:17244357
- ztf-18: (Nematoda Life Stage, in situ reporter) PMID:17244357
- ztf-7: (Nematoda Life Stage, in situ reporter) PMID:15338614
- zyx-1: (Nematoda Life Stage, in situ reporter) PMID:37713439; (Nematoda Life Stage, in situ reporter) PMID:15338614; 1 more

Further genes annotated to more specific terms (139):
lin-15B, Y116A8C.19, ceh-24, vab-3, frpr-4, cfi-1, uba-1, dhrr-1, miro-1, flp-11, ins-10, nhr-44, lir-3, ztf-25, ceh-81, cey-3, mir-35, zip-5, srb-17, F47B8.3, oma-2, syg-1, pdp-1, dpl-1, gcy-12,
hlh-8, nob-1, dop-1, let-418, mex-5, K12H6.12, hex-5, ztf-22, ccch-3, hmg-5, pha-4, elt-6, mir-359, ins-7, ztf-8, let-381, mir-785, hmg-4, srh-11, ins-26, unc-130, pnc-1, dlc-2, ins-30, ins-17,
sem-2, ceh-91, efn-2, ric-7, ttx-3, ceh-9, pha-1, T28B8.1, srg-29, ins-11, ceh-37, attf-6, srx-41, pal-1, bus-2, ceh-90, ins-6, nssp-84, pie-1, ceh-17, nhr-68, ceh-5, F58G1.2, dct-13, mir-51,
znf-782, fer-1, ins-34, C54D10.5, fkh-2, nhr-187, madf-10, T06G6.5, paqr-2, ced-5, lgc-55, fozi-1, egl-36, attf-4, ceh-49, ins-1, sfrp-1, sup-35, T27A8.2, nhr-15, ins-4, ztf-6, pqm-1, mep-1, npr-22,
lin-12, str-114, ccch-2, mir-45, lsy-2, atg-4.1, glb-1, mir-41, ins-33, ins-3, ceh-44, irx-1, sea-1, F37B4.10, pqn-24, mec-8, ins-8, ceh-85, sdz-12, ins-15, egl-18, pes-1, nhr-57, ins-36, ins-2,
tbx-39, ins-5, efl-2, ztf-26, gap-2, lim-4, ceh-33, endu-2, oma-1, ser-3, mig-1, K05B2.2, ins-18, ctnb-1

Identifier: WBbt:0005813
Parent terms: is a muscular system
Child terms with annotated genes: striated muscle (30); ventral left quadrant body wall muscle (14); head muscle (200)
